Organism: Homo sapiens
Source: CellMarker 2.0
Tissue: Undefined
Condition: normal

Marker genes (3):
- HAND1 (heart and neural crest derivatives expressed 1): single-cell sequencing (PMID 27534536)
- GATA3 (GATA binding protein 3): single-cell sequencing (PMID 27534536)
- TACSTD2 (tumor associated calcium signal transducer 2): reported as TROP2; single-cell sequencing (PMID 27534536)

Cell type: Trophoblast stem cell, Undefined
Cell Ontology: CL:0000034
Papers: Single-cell RNA-seq reveals novel regulators of human embryonic stem cell differentiation to definitive endoderm. Genome biology 2016 (PMID 27534536)
